# negative regulation of receptor-mediated endocytosis

Organism: Canis lupus familiaris
Source: Gene Ontology annotations
Aspect: biological process
Evidence codes: IEA electronic annotation

Any process that stops, prevents, or reduces the frequency, rate or extent of receptor mediated endocytosis, the uptake of external materials by cells, utilizing receptors to ensure specificity of transport.

Genes annotated directly (2):
- APOC2 (apolipoprotein C2): involved in, IEA
- B2M (beta-2-microglobulin): involved in, IEA

Further genes annotated to more specific terms (8):
ANKRD13D, WDR54, UNC119, ANKRD13A, ANKRD13B, LRPAP1, NECAB2, NEU3

Identifier: GO:0048261
Synonyms: down regulation of receptor mediated endocytosis; down-regulation of receptor mediated endocytosis; downregulation of receptor mediated endocytosis; negative regulation of receptor mediated endocytosis
Parent terms: is a negative regulation of endocytosis; is a regulation of receptor-mediated endocytosis
Regulates: negatively regulates receptor-mediated endocytosis
Child terms with annotated genes: negative regulation of receptor internalization (6); negative regulation of clathrin-dependent endocytosis (2)
